# hepatocyte apoptotic process (GO:0097284)

Organism: Rattus norvegicus
Source: miEAA, GO Annotations indirect mature

microRNAs (3):
- rno-miR-93-5p
- rno-miR-98-5p
- rno-miR-106b-5p
